GO term: BRCA1-B complex
Species: Mus musculus
Database: Gene Ontology annotations
Description: A protein complex that contains the BRCA1-BARD1 heterodimer, BACH1 and TopBP1, and binds to DNA during S phase at DNA damage sites.
Identifier: GO:0070532
Parent terms: is a nuclear protein-containing complex
Aspect: cellular component
Evidence codes: IBA biological aspect of ancestor; IEA electronic annotation; ISO sequence orthology

Genes annotated directly (4):
- Brca1 (breast cancer 1, early onset): part of, IBA; IEA; ISO
- Bard1 (BRCA1 associated RING domain 1): part of, IBA; IEA; ISO
- Brip1 (BRCA1 interacting protein C-terminal helicase 1): part of, IEA; ISO
- Topbp1 (topoisomerase (DNA) II binding protein 1): part of, IBA; IEA; ISO
